Organism: Homo sapiens
Source: singleCellBase
Tissue: Intestine

Markers, PMID 33406409 (5):
CD14, S100A8, PTPRC, FCN1, CLEC12A

Cell type: Monocytes, Intestine
Subtypes: Monocyte
Papers: Spatiotemporal analysis of Human intestinal development at single-cell resolution
